Organism: Homo sapiens
Source: miEAA, miRTarBase mature

microRNAs (1):
- hsa-miR-335-5p

microRNA set: LGALS9B
